Organism: Macaca mulatta
Source: Gene Ontology annotations
Aspect: molecular function
Evidence codes: IBA biological aspect of ancestor; IEA electronic annotation

Genes annotated directly (5):
- HDAC10: enables, IBA; IEA
- NDST2 (N-deacetylase and N-sulfotransferase 2): enables, IBA; IEA
- NDST3 (N-deacetylase and N-sulfotransferase 3): enables, IBA
- NDST4 (N-deacetylase and N-sulfotransferase 4): enables, IBA; IEA
- YDJC: enables, IBA

Genes annotated directly: enables, IEA (5):
AADAC, MACROD1, MACROD2, NDST1, SIRT1

Further genes annotated to more specific terms (25):
- HDAC11
- SUDS3 (SDS3 homolog, SIN3A corepressor complex component)
- HDAC9
- OARD1 (O-acyl-ADP-ribose deacylase 1)
- SIRT6 (sirtuin 6)
- AMDHD2 (amidohydrolase domain containing 2)
- HDAC2
- SIRT4 (sirtuin 4)
- SIRT5 (sirtuin 5)
- SIRT7 (sirtuin 7)
- ADPRS (ADP-ribosylserine hydrolase)
- HDAC8
- HDAC1
- MTA2 (metastasis associated 1 family member 2)
- SIRT3 (sirtuin 3)
- HDAC5
- HDAC3
- HDAC4
- MIER2 (MIER family member 2)
- HDAC6
- HDAC7
- CITED1 (Cbp/p300 interacting transactivator with Glu/Asp rich carboxy-terminal domain 1)
- MIER1 (MIER1 transcriptional regulator)
- PIGL (phosphatidylinositol glycan anchor biosynthesis class L)
- SIRT2 (sirtuin 2)

GO term: deacetylase activity
Catalysis of the hydrolysis of an acetyl group from a substrate molecule.
Identifier: GO:0019213
Parent terms: is a deacylase activity
Child terms with annotated genes: N-acetylglucosaminylphosphatidylinositol deacetylase activity (1); N-acetylglucosamine-6-phosphate deacetylase activity (1); protein lysine deacetylase activity (23); N-acetylglucosamine deacetylase activity (2); O-acetyl-ADP-ribose deacetylase activity (2); heparan sulfate N-deacetylase activity (4)
